Organism: Homo sapiens
Source: Harmonizome dataset GeneRIF Biological Term Annotations
Set type: biological term
Association: gene-biological term associations from literature-supported statements describing functions of genes
Measurement: association by literature curation

Genes (28):
RAP1A, SCN1A, PAK4, NET1, TAMALIN, ECT2, ARHGEF12, CDC42, RRAS2, ARHGEF1, RDX, CCDC88A, ARHGEF11, SCN2A, DOCK9, ARFGEF1, SCN1B, VAV2, DEL17Q12, RAC1, ARF6, GABRG2, DOCK2, RAC2, ARFGEF2,
GBF1, RHOB, TIAM1

Gene list: gefs
